Organism: Homo sapiens
Source: Alliance of Genome Resources disease annotations
Further genes annotated only to more specific terms: 373
Evidence codes: IAGP association of genotype and phenotype

Associated genes (2):
- NQO1 (NAD(P)H quinone dehydrogenase 1): implicated, IAGP PMID:17619904
- WNT2 (Wnt family member 2): implicated, IAGP PMID:8064891

Disease: urinary system cancer
An organ system cancer that is located in the kidneys, ureteres, bladder or urethra.
Identifier: DOID:3996
Synonyms: cancer of the urinary tract; Cancer of Urinary Tract; Urinary Tract Cancer; urinary tract cancers; Urological Cancer; urological cancers
Parent terms: is a organ system cancer; is a urinary system disease; is a Urologic Neoplasms
Child terms with annotated genes: urinary bladder cancer (182); kidney cancer (272)
